Gene set: MP_ABSENT_EXTERNAL_AUDITORY_CANAL
Species: Mus musculus
Database: MSigDB 2026.2.Mm, Mammalian Phenotype Ontology
Description: absence of the canal that connects the outer and middle ear
Exact source: MP:0009707

Members (5):
- Ece1 (endothelin converting enzyme 1)
- Eya1 (EYA transcriptional coactivator and phosphatase 1)
- Gsc (goosecoid homeobox)
- Morc2a (microrchidia 2A)
- Psph (phosphoserine phosphatase)
